Organism: Mus musculus
Source: MSigDB 2026.2.Mm, GO biological process

Members (8):
- Ascl1 (achaete-scute family bHLH transcription factor 1)
- Nfia (nuclear factor I/A)
- Nfib (nuclear factor I/B)
- Nfix (nuclear factor I/X)
- Nkx2-2 (NK2 homeobox 2)
- Olig2 (oligodendrocyte transcription factor 2)
- Pax6 (paired box 6)
- Sox6 (SRY (sex determining region Y)-box 6)

Gene set: GOBP_GLIAL_CELL_FATE_SPECIFICATION
glial cell fate specification
Exact source: GO:0021780
